regulation of RNA metabolic process
Xenopus tropicalis, Gene Ontology annotations

Any process that modulates the frequency, rate or extent of the chemical reactions and pathways involving RNA.

Identifier: GO:0051252
Synonyms: regulation of RNA metabolism
Parent terms: is a regulation of nucleobase-containing compound metabolic process; is a regulation of macromolecule metabolic process
Regulates: regulates RNA metabolic process
Child terms with annotated genes: regulation of mitochondrial RNA catabolic process (1); regulation of RNA stability (82); negative regulation of RNA metabolic process (377); positive regulation of RNA metabolic process (492); regulation of mRNA metabolic process (129); regulation of tRNA metabolic process (1); regulation of rRNA processing (1); regulation of miRNA metabolic process (3); regulation of RNA biosynthetic process (1880)
Aspect: biological process
Further genes annotated only to more specific terms: 2005
Evidence codes: IEA electronic annotation

Genes annotated directly (2):
- hnrnpd (heterogeneous nuclear ribonucleoprotein D): acts upstream of or within, IEA
- rbm39 (RNA binding motif protein 39): acts upstream of or within, IEA
